Organism: Schizosaccharomyces pombe
Source: Gene Ontology annotations
Aspect: biological process
Evidence codes: IBA biological aspect of ancestor; ISO sequence orthology

Genes annotated directly (1):
- avl9 (LAlv9 family protein): involved in, ISO

Genes annotated directly: involved in, IBA (4):
dnf1, dss4, spo20, SPOM_SPBC887.12

Further genes annotated to more specific terms (35):
apl5, apl6, apm1, apm3, apm4, aps3, bch1, cdc42, cfr1, chc1, dop1, ent3, fsv1, gea1, gga21, gga22, gpp74, grp1, grp2, myo52, pep12, pep7, rga7, sec15, sec18,
sec8, sft2, sip1, SPOM_SPAC8E11.05C, sro7, trs120, vps10, vsl1, vti1, ypt2

GO term: post-Golgi vesicle-mediated transport
The directed movement of substances from the Golgi to other parts of the cell, including organelles and the plasma membrane, mediated by small transport vesicles.
Identifier: GO:0006892
Synonyms: post-Golgi transport
Parent terms: is a Golgi vesicle transport
Child terms with annotated genes: Golgi to plasma membrane transport (16); Golgi to endosome transport (11); Golgi to vacuole transport (14)
